Organism: Homo sapiens
Source: DisGeNET, all sources
Class: Disease or Syndrome

Score 0.3 or more (8):
TTC19, UQCRC2, UQCRQ, CYC1, UQCRB, UQCC2, LYRM7, UQCC3

Score 0.1 to 0.3 (1):
BCS1L

Score below 0.1, mostly text-mined (1):
- MT-CYB (mitochondrially encoded cytochrome b)

Disease: MITOCHONDRIAL COMPLEX III DEFICIENCY (disorder)
UMLS: C1852372
